Organism: Mus musculus
Source: Gene Ontology annotations
Aspect: biological process
Evidence codes: IBA biological aspect of ancestor; IDA direct assay; IEA electronic annotation; IGI genetic interaction; IMP mutant phenotype; ISO sequence orthology; ISS sequence or structural similarity

Genes annotated directly (21):
- Ace (angiotensin I converting enzyme): acts upstream of or within, ISO | involved in, IMP (occurs in heart left ventricle; occurs in cardiac muscle cell; part of regulation of heart rate by cardiac conduction) PMID:25017399
- Agt (angiotensinogen): acts upstream of or within, ISO | involved in, IDA (part of angiotensin-mediated vasodilation involved in regulation of systemic arterial blood pressure) PMID:10425188; IBA; ISO
- Agtr1a (angiotensin II receptor, type 1a): involved in, IBA; ISO; IEA
- Agtr1b (angiotensin II receptor, type 1b): involved in, IBA; ISO
- Agtr2 (angiotensin II receptor, type 2): involved in, IMP (part of angiotensin-mediated vasodilation involved in regulation of systemic arterial blood pressure) PMID:10425188
- Agtrap (angiotensin II, type I receptor-associated protein): involved in, IEA
- Ahcyl1 (S-adenosylhomocysteine hydrolase-like 1): involved in, ISS; IEA; ISO
- Ang2 (angiogenin, ribonuclease A family, member 2): involved in, IDA PMID:25313067
- Ca2 (carbonic anhydrase 2): involved in, ISS; IEA; ISO
- Camk2a (calcium/calmodulin-dependent protein kinase II alpha): involved in, IEA; ISO
- Cav1 (caveolin 1, caveolae protein): involved in, IGI with Ace (part of regulation of heart rate by cardiac conduction) PMID:25017399
- Fam114a1 (family with sequence similarity 114, member A1): acts upstream of or within, IMP PMID:35671117
- Fbxw7as1 (F-box and WD-40 domain protein 7 antisense transcript 1): involved in, IEA
- Mrgprh (MAS-related GPR, member H): involved in, IEA
- Nr3c2 (nuclear receptor subfamily 3, group C, member 2): involved in, IMP PMID:24206662
- Rac1 (Rac family small GTPase 1): acts upstream of or within, IDA (part of heart process) PMID:26975711
- Rap1gds1 (RAP1, GTP-GDP dissociation stimulator 1): acts upstream of or within, IMP (part of heart process; occurs in fibroblast of cardiac tissue) PMID:26975711; IMP (part of heart process) PMID:29921611
- Ren1 (renin 1 structural): acts upstream of or within, ISO
- Ren2 (renin 2 tandem duplication of Ren1): acts upstream of or within, ISO
- Slc26a6 (solute carrier family 26, member 6): involved in, ISS; ISO
- Src (src proto-oncogene, non-receptor tyrosine kinase): involved in, IGI with Ace, Cav1 (part of regulation of heart rate by cardiac conduction) PMID:25017399

Further genes annotated to more specific terms (2):
Actn2, Mas1

GO term: angiotensin-activated signaling pathway
A G protein-coupled receptor signaling pathway initiated by angiotensin II binding to its receptor on the surface of a target cell, and ending with the regulation of a downstream cellular process, e.g. transcription.
Identifier: GO:0038166
Synonyms: angiotensin II-mediated signaling pathway; angiotensin receptor signaling pathway
Parent terms: is a G protein-coupled receptor signaling pathway; part of cellular response to angiotensin
Child terms with annotated genes: phospholipase C-activating angiotensin-activated signaling pathway (4)
